# leukoencephalopathy with vanishing white matter 3

Organism: Xenopus laevis
Source: Alliance of Genome Resources disease annotations
Evidence codes: IEA electronic annotation

A leukoencephalopathy with vanishing white matter that has material basis in homozygous or compound heterozygous mutation in the EIF2B3 gene on chromosome 1p34.

Associated genes (1):
- eif2b3.L (eukaryotic translation initiation factor 2B subunit gamma L homeolog): implicated via orthology, IEA based on EIF2B3 (Hsa)

Identifier: DOID:0070372
Synonyms: EIF2B3-RELATED CONDITION; VWM3
Parent terms: is a leukoencephalopathy with vanishing white matter
